GO term: organic acid transport
Species: Xenopus laevis
Database: Gene Ontology annotations
Description: The directed movement of organic acids, any acidic compound containing carbon in covalent linkage, into, out of or within a cell, or between cells, by means of some agent such as a transporter or pore.
Identifier: GO:0015849
Parent terms: is a transport
Child terms with annotated genes: carboxylic acid transport (48)
Aspect: biological process
Evidence codes: IEA electronic annotation

Genes annotated directly (2):
- slc16a6.L (solute carrier family 16 member 6 L homeolog): acts upstream of or within, IEA
- slc16a6.S (solute carrier family 16 member 6 S homeolog): acts upstream of or within, IEA

Further genes annotated to more specific terms (48):
- abcb11.2.S (ATP binding cassette subfamily B member 11, gene 2 S homeolog)
- abcd3.S (ATP binding cassette subfamily D member 3 S homeolog)
- cpt2.L (carnitine palmitoyltransferase 2 L homeolog)
- cpt2.S (carnitine palmitoyltransferase 2 S homeolog)
- ctns.L (cystinosin, lysosomal cystine transporter L homeolog)
- fabp1.L (fatty acid binding protein 1 L homeolog)
- fabp1.S (fatty acid binding protein 1 S homeolog)
- lrrc8e.L (leucine rich repeat containing 8 VRAC subunit E L homeolog)
- mpc1.S (mitochondrial pyruvate carrier 1 S homeolog)
- mpc2.S (mitochondrial pyruvate carrier 2 S homeolog)
- pla2g12a.S (phospholipase A2 group XIIA S homeolog)
- pla2g12b.L (phospholipase A2 group XIIB L homeolog)
- pla2g12b.S (phospholipase A2 group XIIB S homeolog)
- pla2g1b.L (phospholipase A2 group IB L homeolog)
- pla2g1bl.L (phospholipase A2 group IB like L homeolog)
- pla2g2e.S (phospholipase A2 group IIE S homeolog)
- slc16a1.L (solute carrier family 16 member 1 L homeolog)
- slc16a1.S (solute carrier family 16 member 1 S homeolog)
- slc16a12.S (solute carrier family 16 member 12 S homeolog)
- slc16a3.L (solute carrier family 16 member 3 L homeolog)
- slc16a3.S (solute carrier family 16 member 3 S homeolog)
- slc16a7.L (solute carrier family 16 member 7 L homeolog)
- slc16a7.S (solute carrier family 16 member 7 S homeolog)
- slc17a7.S (solute carrier family 17 (vesicular glutamate transporter), member 7 S homeolog)
- slc19a1.L (solute carrier family 19 (folate transporter), member 1 L homeolog)
- slc1a2.L (solute carrier family 1 member 2 L homeolog)
- slc1a3.L (solute carrier family 1 member 3 L homeolog)
- slc1a3.S (solute carrier family 1 member 3 S homeolog)
- slc1a5.L (solute carrier family 1 member 5 L homeolog)
- slc1a5.S (solute carrier family 1 member 5 S homeolog)
- slc1a6.L (solute carrier family 1 (high affinity aspartate/glutamate transporter), member 6 L homeolog)
- slc1a6.S (solute carrier family 1 (high affinity aspartate/glutamate transporter), member 6 S homeolog)
- slc1a7.L (solute carrier family 1 (glutamate transporter), member 7 L homeolog)
- slc1a7.S (solute carrier family 1 (glutamate transporter), member 7 S homeolog)
- slc25a29.L (solute carrier family 25 (mitochondrial carnitine/acylcarnitine carrier), member 29 L homeolog)
- slc25a29.S (solute carrier family 25 (mitochondrial carnitine/acylcarnitine carrier), member 29 S homeolog)
- slc32a1.S (solute carrier family 32 member 1 S homeolog)
- slc38a7.L (solute carrier family 38 member 7 L homeolog)
- slc5a6.L (solute carrier family 5 (sodium/multivitamin and iodide cotransporter), member 6 L homeolog)
- slc5a8.L (solute carrier family 5 member 8, gene 1 L homeolog)
- slc7a11.L (solute carrier family 7 member 11 L homeolog)
- slc7a11.S (solute carrier family 7 member 11 S homeolog)
- slc7a2.2.L (solute carrier family 7 (cationic amino acid transporter, y+ system), member 2, gene 2 L homeolog)
- slc7a6.L (solute carrier family 7 (amino acid transporter light chain, y+L system), member 6 L homeolog)
- ttyh1.L (tweety family member 1 L homeolog)
- ttyh1.S (tweety family member 1 S homeolog)
- ttyh2.S (tweety family member 2 S homeolog)
- ttyh3.S (tweety family member 3 S homeolog)
